Cowpea severe mosaic virus (strain DG): curated Gene Ontology annotations
Source: UniProt-GOA
Evidence codes: ISS sequence or structural similarity

host cell endoplasmic reticulum (cellular component, GO:0044165)
- P36312 (RNA1 polyprotein): located in, ISS

host cell membrane (cellular component, GO:0033644)
- P36312: located in, ISS
